# division septum

Organism: Nakaseomyces glabratus CBS 138
Source: Gene Ontology annotations
Aspect: cellular component
Evidence codes: IEA electronic annotation

A cell septum which forms as part of the division site and functions in the compartmentalization of a cell into two daughter cells at division. A division septum spans a cell and does not allow exchange of organelles or cytoplasm between compartments.

Genes annotated directly: located in, IEA (16):
- CAGL0K12892g
- CAGL0M11968g
- SKT5 (Skt5p)
- FKS1 (1,3-beta-D-glucan synthase)
- CAGL0K09790g
- MKK1 (mitogen-activated protein kinase kinase MKK1)
- ROM2 (Rho family guanine nucleotide exchange factor ROM2)
- CKA2 (casein kinase 2 catalytic subunit CKA2)
- CAGL0C05599g
- RHO1 (Rho family GTPase RHO1)
- CAGL0E05940g
- CAGL0I00484g
- RAS1 (Ras family GTPase RAS1)
- CAGL0H10516g
- STE11 (mitogen-activated protein kinase kinase kinase STE11)
- CAGL0M09361g

Identifier: GO:0000935
Synonyms: complete septum
Parent terms: is a cell septum; part of cell division site
Child terms with annotated genes: primary cell septum (1)
